Organism: Rattus norvegicus
Source: Gene Ontology annotations
Aspect: molecular function
Evidence codes: ISO sequence orthology

Genes annotated directly (1):
- Celf1 (CUGBP, Elav-like family member 1): enables, ISO

GO term: BRE binding
Binding to a BRE RNA element (Bruno response element).
Identifier: GO:0042835
Parent terms: is a RNA binding
